Relations of Homo sapiens CORO1C in curated interaction databases, through Pathway Commons

CORO1C interacts with A2ML1 (BioGRID) [PMID 33961781]; ABCE1 (BioGRID) [PMID 25659154]; ABI1 (IntAct/BioGRID) [PMID 31980649]; ACTB (BioGRID) [PMID 22939629, 26344197, 31536960, 34079125]; ACTC1 (BioGRID) [PMID 30890647]; ACTG1 (BioGRID) [PMID 26344197]; ACTR2 (IntAct/BioGRID) [PMID 22939629, 26344197, 26496610]; ACTR3 (BioGRID) [PMID 26344197, 34079125]; AGPS (BioGRID) [PMID 31536960]; AGR2 (BioGRID) [PMID 30575818]; AHCY (IntAct) [PMID 28877994]; AIMP1 (BioGRID) [PMID 26344197]; ALDH3A1 (BioGRID) [PMID 33961781]; ALG9 (BioGRID) [PMID 26344197]; ALK (BioGRID) [PMID 16105984]; AMY1A (BioGRID) [PMID 33961781]; AMY1B (BioGRID) [PMID 33961781]; AMY1C (BioGRID) [PMID 33961781]; ANKRD26 (IntAct/BioGRID) [PMID 30021884]; ANLN (IntAct/BioGRID) [PMID 26496610, 31586073]; AP2M1 (BioGRID) [PMID 19380743]; ARHGAP24 (BioGRID) [PMID 36168627]; ARMC12 (BioGRID) [PMID 30026490]; ARPC1B (BioGRID) [PMID 36380368]; ATP2A2 (BioGRID) [PMID 31536960].
CORO1C interacts with ATP5F1B (BioGRID) [PMID 31536960]; ATP5F1C (BioGRID) [PMID 31536960]; ATP6V1A (BioGRID) [PMID 31536960]; ATP6V1F (BioGRID) [PMID 26344197]; AURKB (BioGRID) [PMID 31586073]; BAP1 (BioGRID) [PMID 35446349]; BCKDHA (BioGRID) [PMID 31536960]; BHLHE40 (BioGRID) [PMID 35659652]; BIRC3 (BioGRID) [PMID 30948266]; BMI1 (IntAct) [PMID 34316702]; BTF3 (BioGRID) [PMID 33644029]; BTK (BioGRID) [PMID 21080425]; CA6 (BioGRID) [PMID 33961781]; CALCOCO2 (BioGRID) [PMID 30309841]; CANX (BioGRID) [PMID 31536960]; CAPZA2 (IntAct/BioGRID) [PMID 26496610]; CAPZB (BioGRID) [PMID 35271311]; CBL (BioGRID) [PMID 19380743]; CCNF (BioGRID) [PMID 36114006]; CD274 (BioGRID) [PMID 32941674]; CDC42 (IntAct/BioGRID) [PMID 31980649]; CDK2 (IntAct/BioGRID) [PMID 26496610]; CDK5RAP2 (IntAct) [PMID 35709258]; CDK9 (BioGRID) [PMID 26209609]; CEP63 (IntAct) [PMID 35709258].
CORO1C interacts with CFTR (IntAct) [PMID 29924966, 31324722, 36012204]; CHMP4B (BioGRID) [PMID 31586073]; CHMP4C (BioGRID) [PMID 31586073]; CIC (BioGRID) [PMID 29844126]; CIT (BioGRID) [PMID 31586073]; COG2 (BioGRID) [PMID 35831314]; CORO1A (IntAct/BioGRID) [PMID 28514442, 33961781]; CORO1B (IntAct/DIP/BioGRID) [PMID 22863883, 26655834, 28514442, 33961781, 35271311]; CORO6 (IntAct/BioGRID) [PMID 28514442, 33961781]; COX4I1 (BioGRID) [PMID 31536960]; COX7A2 (BioGRID) [PMID 31536960]; COX7A2L (BioGRID) [PMID 31536960]; COX7C (BioGRID) [PMID 31536960]; CPT1A (BioGRID) [PMID 31536960]; CRK (BioGRID) [PMID 19380743]; CRNN (BioGRID) [PMID 33961781]; CST1 (BioGRID) [PMID 33961781]; CST2 (BioGRID) [PMID 33961781]; CST4 (BioGRID) [PMID 33961781]; CTBP1 (IntAct) [PMID 31041561]; CTTN (IntAct/BioGRID) [PMID 28877994, 35271311]; CUL3 (BioGRID) [PMID 35563538]; CUL4A (BioGRID) [PMID 32235678]; CUL7 (BioGRID) [PMID 24711643]; CYB5B (BioGRID) [PMID 22939629].
CORO1C interacts with CYC1 (BioGRID) [PMID 31536960]; DAPK1 (IntAct/BioGRID) [PMID 25852190, 32707033]; DBN1 (IntAct/BioGRID) [PMID 26496610]; DCAF15 (BioGRID) [PMID 31452512]; DDX39B (BioGRID) [PMID 27684187, 35973989]; DISC1 (IntAct/BioGRID) [PMID 29961565]; DLAT (BioGRID) [PMID 31536960]; DLGAP5 (IntAct/BioGRID) [PMID 28330616]; DLST (IntAct/BioGRID) [PMID 29128334]; DNAH6 (IntAct/BioGRID) [PMID 30021884]; DNAJB11 (BioGRID) [PMID 22863883]; DNAJC3 (BioGRID) [PMID 35831314]; DOK2 (IntAct/BioGRID) [PMID 31980649]; DOT1L (BioGRID) [PMID 35850772]; DPP4 (BioGRID) [PMID 34709727]; DUSP19 (IntAct/BioGRID) [PMID 28330616]; DUSP4 (IntAct/BioGRID) [PMID 31980649]; DYNC1LI2 (BioGRID) [PMID 28718761]; ECT2 (BioGRID) [PMID 31586073]; EGFR (IntAct/BioGRID) [PMID 31980649]; ELAVL1 (BioGRID) [PMID 19322201]; ELF3 (IntAct/BioGRID) [PMID 35140242]; ELK4 (IntAct/BioGRID) [PMID 31980649]; EMC2 (BioGRID) [PMID 31536960]; EMC8 (BioGRID) [PMID 31536960].
CORO1C interacts with ERCC6 (BioGRID) [PMID 31722399]; ESR1 (IntAct/BioGRID) [PMID 26487511, 31527615, 33731348]; ESR2 (BioGRID) [PMID 29509190]; ETF1 (BioGRID) [PMID 22863883, 26344197]; EVPL (IntAct/BioGRID) [PMID 30021884]; EZH2 (BioGRID) [PMID 36517590]; EZR (BioGRID) [PMID 34079125]; FANCD2 (BioGRID) [PMID 31180492]; FAP (BioGRID) [PMID 26344197]; FGFR1 (IntAct/BioGRID) [PMID 31980649]; FGR (IntAct/BioGRID) [PMID 31980649]; FLNA (IntAct/BioGRID) [PMID 26496610]; FMNL1 (BioGRID) [PMID 23182705]; FN1 (IntAct/BioGRID) [PMID 19738201]; FOXO1 (BioGRID) [PMID 36964488]; GARS1 (BioGRID) [PMID 22863883]; GATA4 (BioGRID) [PMID 35659652]; GBF1 (BioGRID) [PMID 31519766]; GLDC (BioGRID) [PMID 34244482]; GNAI2 (BioGRID) [PMID 22939629]; GRB2 (IntAct) [PMID 12577067]; GRB7 (BioGRID) [PMID 34718347]; GTPBP1 (IntAct/BioGRID) [PMID 28514442, 33961781]; H3-3A (BioGRID) [PMID 22863883]; H3-3B (BioGRID) [PMID 22863883].
CORO1C interacts with HACD1 (IntAct/BioGRID) [PMID 28330616]; HACD3 (BioGRID) [PMID 31536960]; HADHA (BioGRID) [PMID 31536960]; HADHB (BioGRID) [PMID 31536960]; HASPIN (IntAct/BioGRID) [PMID 32707033]; HDAC6 (BioGRID) [PMID 35676659]; HMOX2 (BioGRID) [PMID 31536960]; HRAS (BioGRID) [PMID 30442766]; HSD17B4 (BioGRID) [PMID 31536960]; HSP90B1 (BioGRID) [PMID 31536960]; HSPA1A (BioGRID) [PMID 32687490]; HSPA1B (BioGRID) [PMID 32687490]; HSPA5 (BioGRID) [PMID 36042349]; HSPA7 (BioGRID) [PMID 32687490]; HTR1A (BioGRID) [PMID 35199941]; IFITM1 (BioGRID) [PMID 34709727]; IFITM3 (BioGRID) [PMID 34709727]; ILF3 (BioGRID) [PMID 31536960]; IQGAP1 (IntAct/BioGRID) [PMID 26496610]; IRAG2 (IntAct/BioGRID) [PMID 30021884]; IVL (BioGRID) [PMID 33961781]; JUN (IntAct) [PMID 25609649]; KARS1 (BioGRID) [PMID 31536960]; KBTBD4 (BioGRID) [PMID 33417871]; KIF14 (BioGRID) [PMID 31586073].
CORO1C interacts with KIF20A (BioGRID) [PMID 31586073]; KIF23 (BioGRID) [PMID 31586073]; KRAS (BioGRID) [PMID 30442766]; L1TD1 (IntAct) [PMID 25702638]; LACTB (BioGRID) [PMID 31536960]; LIMA1 (IntAct/BioGRID) [PMID 26496610]; LMO2 (BioGRID) [PMID 21988832]; LONP1 (BioGRID) [PMID 31536960]; LRCH3 (IntAct/BioGRID) [PMID 24255178]; LRPPRC (BioGRID) [PMID 31536960]; LRRC59 (BioGRID) [PMID 31536960]; LRRK2 (IntAct) [PMID 33938021]; MAP1LC3B (IntAct) [PMID 20562859]; MAP3K2 (IntAct/BioGRID) [PMID 32707033]; MAP3K3 (IntAct) [PMID 14743216]; MAPK1 (BioGRID) [PMID 35831314]; MAPK7 (IntAct/BioGRID) [PMID 31980649]; MAPT (IntAct) [PMID 35063084]; MAX (BIND) [PMID 12808131]; MCTS1 (BioGRID) [PMID 26344197]; MDH2 (BioGRID) [PMID 26344197]; MED20 (IntAct/BioGRID) [PMID 25281560]; MED23 (IntAct/BioGRID) [PMID 25281560]; MED4 (IntAct/BioGRID) [PMID 25281560]; MMGT1 (BioGRID) [PMID 22939629].
CORO1C interacts with MMP14 (BioGRID) [PMID 31677819]; MRFAP1 (BioGRID) [PMID 22038470]; MRPL1 (BioGRID) [PMID 26344197]; MRPS5 (BioGRID) [PMID 22939629]; MST1R (IntAct/BioGRID) [PMID 35384245]; MT-CO2 (BioGRID) [PMID 31536960]; MTCH2 (BioGRID) [PMID 31536960]; MUC7 (BioGRID) [PMID 33961781]; MYC (BIND/BioGRID) [PMID 12808131, 29467282, 35013218, 36424410]; MYCBP (BioGRID) [PMID 26344197]; MYCN (BioGRID) [PMID 35013218]; MYH9 (IntAct/BioGRID) [PMID 26496610]; MYO18A (IntAct/BioGRID) [PMID 26496610]; MYO19 (IntAct/BioGRID) [PMID 26496610]; MYO1C (IntAct/BioGRID) [PMID 26496610]; NAPA (IntAct) [PMID 28877994]; NAPG (IntAct) [PMID 28877994]; NDUFA5 (BioGRID) [PMID 31536960]; NDUFA8 (BioGRID) [PMID 31536960]; NDUFA9 (BioGRID) [PMID 31536960]; NDUFB8 (BioGRID) [PMID 31536960]; NDUFB9 (BioGRID) [PMID 31536960]; NDUFS1 (BioGRID) [PMID 31536960]; NDUFS2 (BioGRID) [PMID 31536960]; NDUFS3 (BioGRID) [PMID 31536960].
CORO1C interacts with NDUFS5 (BioGRID) [PMID 31536960]; NDUFS7 (BioGRID) [PMID 31536960]; NDUFS8 (BioGRID) [PMID 31536960]; NDUFV1 (BioGRID) [PMID 31536960]; NDUFV2 (BioGRID) [PMID 31536960]; NEK2 (BioGRID) [PMID 29863498]; NEK4 (IntAct/BioGRID) [PMID 25798074]; NFYC (BioGRID) [PMID 26344197]; NIBAN2 (BioGRID) [PMID 22863883]; NIPSNAP1 (BioGRID) [PMID 31536960]; NMRAL1 (BioGRID) [PMID 31796584]; NNT (BioGRID) [PMID 31536960]; NPC1 (BioGRID) [PMID 33144569]; NRAS (BioGRID) [PMID 30442766]; NUDC (BioGRID) [PMID 22863883]; NUDCD2 (BioGRID) [PMID 32665550]; NUPR1 (BioGRID) [PMID 32780723]; OBSL1 (BioGRID) [PMID 24711643]; P4HA1 (BioGRID) [PMID 31536960]; PAN2 (BioGRID) [PMID 23398456]; PAPOLA (BioGRID) [PMID 22863883]; PARP1 (BioGRID) [PMID 31536960, 35013556, 35271311]; PCCB (BioGRID) [PMID 31536960]; PDHA1 (IntAct/BioGRID) [PMID 29128334, 31536960]; PDHB (BioGRID) [PMID 31536960].
CORO1C interacts with PDHX (BioGRID) [PMID 31536960]; PDIA3 (BioGRID) [PMID 26344197]; PDP1 (IntAct/BioGRID) [PMID 27880917]; PHB1 (BioGRID) [PMID 31536960]; PHB2 (BioGRID) [PMID 31536960]; PHGDH (IntAct) [PMID 28877994]; PHKB (BioGRID) [PMID 26344197]; PHLPP1 (BioGRID) [PMID 33397691]; PIAS1 (BioGRID) [PMID 34537242]; PIK3CA (IntAct) [PMID 34591642]; PIK3R2 (BioGRID) [PMID 19380743]; PIM3 (IntAct/BioGRID) [PMID 32707033]; PLEKHA4 (BioGRID) [PMID 31091453]; PLEKHA7 (IntAct) [PMID 28877994]; POC5 (IntAct) [PMID 35709258]; POR (BioGRID) [PMID 31536960]; PPL (BioGRID) [PMID 33961781]; PPP1CB (IntAct/BioGRID) [PMID 26496610]; PPP1CC (IntAct/BioGRID) [PMID 26496610, 30344098]; PRC1 (BioGRID) [PMID 31586073]; PREB (BioGRID) [PMID 22939629]; PRKN (BioGRID) [PMID 35256949, 35509820, 35987950]; PRMT1 (BioGRID) [PMID 34728620]; PTPN2 (IntAct/BioGRID) [PMID 28330616]; PTPRB (IntAct) [PMID 28330616].
CORO1C interacts with PTPRE (BioGRID) [PMID 28330616]; PTPRH (IntAct/BioGRID) [PMID 28330616]; PTPRO (IntAct/BioGRID) [PMID 28330616]; PTPRR (IntAct/BioGRID) [PMID 31980649]; RAB5IF (BioGRID) [PMID 31536960]; RAB7A (BioGRID) [PMID 22939629]; RAC1 (BioGRID) [PMID 25074804]; RAD18 (BioGRID) [PMID 27377895]; RAD23B (BioGRID) [PMID 26344197, 34062216]; RASA1 (IntAct/BioGRID) [PMID 31980649]; RC3H1 (BioGRID) [PMID 30209976]; RC3H2 (BioGRID) [PMID 30209976]; RCC2 (BioGRID) [PMID 25074804]; RCN2 (BioGRID) [PMID 31536960]; RDX (BioGRID) [PMID 34079125]; RECQL4 (BioGRID) [PMID 29229926]; RHOB (BioGRID) [PMID 22939629]; RIPK3 (IntAct) [PMID 14743216]; RNF38 (BioGRID) [PMID 35568845]; RNF6 (BioGRID) [PMID 27684187]; ROCK2 (BioGRID) [PMID 35831314]; RPA1 (BioGRID) [PMID 26344197]; RPN1 (IntAct) [PMID 28877994]; RPRD1B (IntAct) [PMID 28877994]; RPSA (IntAct) [PMID 28877994].
CORO1C interacts with RRBP1 (IntAct) [PMID 28877994]; RSPH1 (IntAct) [PMID 35914814]; RSPRY1 (IntAct) [PMID 28877994]; SAFB (IntAct) [PMID 28877994]; SCCPDH (BioGRID) [PMID 31536960]; SDC3 (BioGRID) [PMID 28330616]; SDC4 (IntAct) [PMID 28877994]; SEC13 (IntAct) [PMID 28877994]; SEC23A (IntAct) [PMID 28877994]; SEC23B (IntAct) [PMID 28877994]; SEC24C (IntAct) [PMID 28877994]; SEH1L (IntAct) [PMID 28877994]; SEMA7A (IntAct) [PMID 28877994]; SEPHS1 (IntAct) [PMID 28877994]; SEPTIN10 (BioGRID) [PMID 26344197]; SEPTIN2 (IntAct) [PMID 28877994]; SEPTIN7 (IntAct) [PMID 28877994]; SERPINH1 (IntAct) [PMID 28877994]; SET (IntAct) [PMID 28877994]; SETD1A (IntAct) [PMID 28877994]; SF1 (IntAct) [PMID 28877994]; SFPQ (IntAct) [PMID 28877994]; SFTPA2 (BioGRID) [PMID 26344197]; SGF29 (IntAct) [PMID 28877994]; SGTA (IntAct) [PMID 28877994].
CORO1C interacts with SH3BGRL (IntAct/BioGRID) [PMID 31980649]; SH3GL1 (IntAct) [PMID 28877994]; SH3KBP1 (IntAct) [PMID 28877994]; SHC1 (BioGRID) [PMID 19380743]; SHKBP1 (IntAct) [PMID 28877994]; SIK2 (BioGRID) [PMID 33947818]; SIPA1L3 (IntAct) [PMID 28877994]; SKP1 (BioGRID) [PMID 26344197]; SLBP (IntAct) [PMID 28877994]; SLC25A13 (BioGRID) [PMID 31536960]; SMN1 (IntAct) [PMID 28877994]; SMN2 (IntAct) [PMID 28877994]; SMOC1 (BioGRID) [PMID 22863883]; SMTN (IntAct) [PMID 28877994]; SNCA (BioGRID) [PMID 36634849]; SND1 (BioGRID) [PMID 31536960]; SNRNP70 (IntAct) [PMID 28877994]; SNU13 (BioGRID) [PMID 26344197]; SNW1 (IntAct) [PMID 28877994]; SNX9 (IntAct) [PMID 28877994]; SORBS1 (IntAct) [PMID 28877994]; SORBS2 (IntAct) [PMID 28877994]; SPINT1 (IntAct) [PMID 28877994]; SPRR3 (BioGRID) [PMID 33961781]; SPTAN1 (IntAct) [PMID 28877994].
CORO1C interacts with SPTBN1 (IntAct) [PMID 28877994]; SQSTM1 (IntAct) [PMID 28877994]; SRC (IntAct) [PMID 28877994]; SRRM2 (IntAct) [PMID 28877994]; SRRT (IntAct) [PMID 28877994]; SSH1 (BioGRID) [PMID 27432908]; SSR1 (IntAct) [PMID 28877994]; STOML2 (IntAct) [PMID 28877994]; STON2 (IntAct) [PMID 28877994]; STT3B (BioGRID) [PMID 22939629]; SUN2 (IntAct) [PMID 22555292]; SYNPO (IntAct/BioGRID) [PMID 26496610]; TAF6 (BioGRID) [PMID 35831314]; TARS1 (BioGRID) [PMID 22863883]; TBCK (IntAct/BioGRID) [PMID 32707033]; TES (BioGRID) [PMID 28378594]; TFCP2 (BioGRID) [PMID 31501420, 35831314]; TGM3 (BioGRID) [PMID 33961781]; TIMP4 (BioGRID) [PMID 31677819]; TIPRL (BioGRID) [PMID 26344197]; TOMM22 (BioGRID) [PMID 31536960]; TOMM40 (BioGRID) [PMID 31536960]; TOMM5 (BioGRID) [PMID 31536960]; TOMM70 (IntAct) [PMID 32838362]; TP53 (BioGRID) [PMID 25144556].
CORO1C interacts with TPM4 (BioGRID) [PMID 22939629]; TPP1 (BioGRID) [PMID 31536960]; TRIM28 (BioGRID) [PMID 29955894]; TRIM37 (BioGRID) [PMID 33194618]; TRIM67 (BioGRID) [PMID 36215168]; TUFM (BioGRID) [PMID 31536960]; TWF1 (IntAct/BioGRID) [PMID 32707033]; UBASH3B (BioGRID) [PMID 19380743]; UBE2O (BioGRID) [PMID 36273042]; UBL4A (BioGRID) [PMID 23246001]; UFL1 (BioGRID) [PMID 32807901]; UQCRC1 (BioGRID) [PMID 31536960]; UQCRC2 (BioGRID) [PMID 31536960]; UQCRH (BioGRID) [PMID 31536960]; UQCRQ (BioGRID) [PMID 31536960]; USP11 (BioGRID) [PMID 36490346]; USP45 (IntAct/BioGRID) [PMID 19615732]; VCAM1 (IntAct/BioGRID) [PMID 19738201, 22623428]; VCP (BioGRID) [PMID 31536960, 35562734]; VDAC1 (BioGRID) [PMID 31536960]; VDAC3 (BioGRID) [PMID 31536960]; VPS26A (BioGRID) [PMID 22863883]; VPS35 (BioGRID) [PMID 22863883]; WDR77 (BioGRID) [PMID 28977470]; WTAP (IntAct/BioGRID) [PMID 29507755].
CORO1C interacts with WWP1 (BioGRID) [PMID 35264565]; XRCC6 (BioGRID) [PMID 30585729]; YAP1 (BioGRID) [PMID 31501420]; ZBTB18 (IntAct) [PMID 35800763]; ZG16B (BioGRID) [PMID 33961781]; ZNF585A (BioGRID) [PMID 26496610]; ZRANB1 (BioGRID) [PMID 35944360].